apical cytoplasm (GO:0090651)
Mus musculus, miEAA, GO Annotations indirect mature

microRNAs (10):
mmu-miR-466f-3p mmu-miR-434-3p mmu-miR-362-3p mmu-miR-329-3p mmu-miR-1199-5p mmu-miR-669c-3p mmu-miR-466q mmu-miR-7b-5p mmu-miR-223-3p mmu-miR-467f
